Organism: Homo sapiens
Source: miEAA, NPInter mature

microRNAs (5):
hsa-miR-145-3p hsa-miR-186-3p hsa-miR-367-3p hsa-miR-5195-3p hsa-miR-6835-3p

microRNA set: NONHSAG034540
